# Flii (flightless I actin binding protein)

Organism: Mus musculus
Source: TFLink, small- and large-scale evidence

Targets (15):
- Ccl2 (C-C motif chemokine ligand 2)
- Ccn1 (cellular communication network factor 1)
- Erg (ETS transcription factor)
- Ezh2 (enhancer of zeste 2 polycomb repressive complex 2 subunit)
- Fli1 (Fli1 proto-oncogene, ETS transcription factor)
- Flii (flightless I actin binding protein)
- Inpp5d (inositol polyphosphate-5-phosphatase D)
- Itga2b (integrin alpha 2b)
- Kcnh2 (potassium voltage-gated channel, subfamily H (eag-related), member 2)
- Lyl1 (lymphoblastomic leukemia 1)
- Mmp13 (matrix metallopeptidase 13)
- Rb1 (RB transcriptional corepressor 1)
- Smad6 (SMAD family member 6)
- Tert (telomerase reverse transcriptase)
- Upp1 (uridine phosphorylase 1)
